Organism: Homo sapiens
Source: Human Phenotype Ontology gene annotations

Genes with this phenotype in their diseases (262):
- ABAT: GABA aminotransaminase deficiency (OMIM:613163, 2/2); Gamma-aminobutyric acid transaminase deficiency (ORPHA:2066, occasional)
- ABCC8: Autosomal dominant hyperinsulinism due to SUR1 deficiency (ORPHA:276575, occasional)
- ABCD4: methylmalonic acidemia with homocystinuria, type cblJ (OMIM:614857, 1/2)
- ACADM: Medium chain acyl-CoA dehydrogenase deficiency (ORPHA:42, occasional); medium chain acyl-CoA dehydrogenase deficiency (OMIM:201450)
- ACADS: short chain acyl-CoA dehydrogenase deficiency (OMIM:201470, 5/10); Short chain acyl-CoA dehydrogenase deficiency (ORPHA:26792, occasional)
- ACADSB: 2-methylbutyryl-CoA dehydrogenase deficiency (OMIM:610006)
- ACADVL: very long chain acyl-CoA dehydrogenase deficiency (OMIM:201475, 3/3); Very long chain acyl-CoA dehydrogenase deficiency (ORPHA:26793, very rare)
- ADA2: Diamond-Blackfan anemia (ORPHA:124, frequent)
- AGR2: respiratory infections, recurrent, and failure to thrive with or without diarrhea (OMIM:620233, 1/13)
- AK2: reticular dysgenesis (OMIM:267500, 1/1)
- ALDOB: hereditary fructose intolerance (OMIM:229600); Hereditary fructose intolerance (ORPHA:469, very rare)
- ALG12: ALG12-congenital disorder of glycosylation (OMIM:607143, 1/1)
- ARX: Early infantile developmental and epileptic encephalopathy (ORPHA:1934, frequent)
- ASL: Argininosuccinic aciduria (ORPHA:23, frequent); argininosuccinic aciduria (OMIM:207900)
- ASPA: Severe Canavan disease (ORPHA:314911, frequent)
- ASS1: citrullinemia type I (OMIM:215700)
- ATP13A2 (ATPase cation transporting 13A2): Kufor-Rakeb syndrome (ORPHA:306674, frequent)
- ATP5F1A: Isolated ATP synthase deficiency (ORPHA:254913, occasional)
- ATP5F1D: Isolated ATP synthase deficiency (ORPHA:254913, occasional); mitochondrial complex V (ATP synthase) deficiency, nuclear type 5 (OMIM:618120, 2/2)
- ATP5F1E: Isolated ATP synthase deficiency (ORPHA:254913, occasional)
- ATP5MK: Isolated ATP synthase deficiency (ORPHA:254913, occasional); mitochondrial complex 5 (ATP synthase) deficiency, nuclear type 6 (OMIM:618683, 2/4)
- ATP5PO: Isolated ATP synthase deficiency (ORPHA:254913, occasional)
- ATPAF2: Isolated ATP synthase deficiency (ORPHA:254913, occasional)
- AVP: Hereditary arginine vasopressin deficiency (ORPHA:30925, frequent)
- BCKDHA: maple syrup urine disease type 1A (OMIM:248600)
- BCKDHB: maple syrup urine disease type 1B (OMIM:620698, 2/2)
- BMP6: Symptomatic form of HFE-related hemochromatosis (ORPHA:465508, occasional)
- BNC2: Posterior urethral valve (ORPHA:93110, very rare)
- BOLA3 (bolA family member 3): Multiple mitochondrial dysfunctions syndrome type 2 (ORPHA:401874, occasional); multiple mitochondrial dysfunctions syndrome 2 (OMIM:614299, 1/1)
- BTD: biotinidase deficiency (OMIM:253260); Biotinidase deficiency (ORPHA:79241, occasional)
- CA5A: hyperammonemic encephalopathy due to carbonic anhydrase VA deficiency (OMIM:615751, 3/4)
- CACNA1E: Early infantile developmental and epileptic encephalopathy (ORPHA:1934, frequent)
- CASK: Early infantile developmental and epileptic encephalopathy (ORPHA:1934, frequent)
- CDKL5: Early infantile developmental and epileptic encephalopathy (ORPHA:1934, frequent)
- CDKN1B: Multiple endocrine neoplasia type 1 (ORPHA:652, occasional)
- CDKN2B: Multiple endocrine neoplasia type 1 (ORPHA:652, occasional)
- CDON: Midline interhemispheric variant of holoprosencephaly (ORPHA:93926, frequent); Lobar holoprosencephaly (ORPHA:93924, occasional); Alobar holoprosencephaly (ORPHA:93925, frequent); 1 more
- COG8: COG8-congenital disorder of glycosylation (OMIM:611182, 1/1)
- COX5A: mitochondrial complex IV deficiency, nuclear type 20 (OMIM:619064, 1/2)
- CPS1: carbamoyl phosphate synthetase I deficiency disease (OMIM:237300, 1/1)
- CPT1A: Carnitine palmitoyl transferase 1A deficiency (ORPHA:156, frequent); carnitine palmitoyl transferase 1A deficiency (OMIM:255120, 1/1)
- CPT2: Carnitine Palmitoyltransferase II Deficiency, Infantile (OMIM:600649); carnitine palmitoyl transferase II deficiency, neonatal form (OMIM:608836, 1/2)
- CRIPTO: Midline interhemispheric variant of holoprosencephaly (ORPHA:93926, frequent); Lobar holoprosencephaly (ORPHA:93924, occasional); Alobar holoprosencephaly (ORPHA:93925, frequent); 1 more
- CYP24A1: hypercalcemia, infantile, 1 (OMIM:143880)
- DBT: maple syrup urine disease type 2 (OMIM:620699, 1/1)
- DDC: aromatic L-amino acid decarboxylase deficiency (OMIM:608643, 4/11)
- DISP1: Midline interhemispheric variant of holoprosencephaly (ORPHA:93926, frequent); Lobar holoprosencephaly (ORPHA:93924, occasional); Alobar holoprosencephaly (ORPHA:93925, frequent); 1 more
- DLD: Pyruvate dehydrogenase E3 deficiency (ORPHA:2394, frequent); pyruvate dehydrogenase E3 deficiency (OMIM:246900)
- DLL1: Midline interhemispheric variant of holoprosencephaly (ORPHA:93926, frequent); Lobar holoprosencephaly (ORPHA:93924, occasional); Alobar holoprosencephaly (ORPHA:93925, frequent); 1 more
- DMXL2 (Dmx like 2): Early infantile developmental and epileptic encephalopathy (ORPHA:1934, frequent)
- DPYD: dihydropyrimidine dehydrogenase deficiency (OMIM:274270, 1/22)
- DPYS: dihydropyrimidinuria (OMIM:222748)
- DUOX2: Genetic transient congenital hypothyroidism (ORPHA:226316, occasional); Familial thyroid dyshormonogenesis (ORPHA:95716, occasional)
- DUOXA2: Familial thyroid dyshormonogenesis (ORPHA:95716, occasional)
- EIF2B1: leukoencephalopathy with vanishing white matter 1 (OMIM:603896)
- FASTKD5: (OMIM:621431, 1/1)
- FBP1: fructose-1,6-bisphosphatase deficiency (OMIM:229700)
- FDXR (ferredoxin reductase): multiple mitochondrial dysfunctions syndrome 9B (OMIM:620887, 1/1)
- FGF8: Midline interhemispheric variant of holoprosencephaly (ORPHA:93926, frequent); Lobar holoprosencephaly (ORPHA:93924, occasional); Alobar holoprosencephaly (ORPHA:93925, frequent); 1 more
- FGFR1: Lobar holoprosencephaly (ORPHA:93924, occasional); Semilobar holoprosencephaly (ORPHA:220386, frequent)
- FH: Fumaric aciduria (ORPHA:24, frequent)
- FOXE1 (forkhead box E1): Athyreosis (ORPHA:95713, frequent)
- FOXH1: Midline interhemispheric variant of holoprosencephaly (ORPHA:93926, frequent); Lobar holoprosencephaly (ORPHA:93924, occasional); Alobar holoprosencephaly (ORPHA:93925, frequent); 1 more
- FOXRED1: Isolated complex I deficiency (ORPHA:2609, very frequent)
- GABRB2: developmental and epileptic encephalopathy 92 (OMIM:617829)
- GALT: Classic galactosemia (ORPHA:79239, occasional)
- GAS1: Midline interhemispheric variant of holoprosencephaly (ORPHA:93926, frequent); Lobar holoprosencephaly (ORPHA:93924, occasional); Alobar holoprosencephaly (ORPHA:93925, frequent); 1 more
- GATA1: Diamond-Blackfan anemia (ORPHA:124, frequent)
- GCH1: GTP cyclohydrolase I deficiency with hyperphenylalaninemia (OMIM:233910)
- GCSH: multiple mitochondrial dysfunctions syndrome 7 (OMIM:620423, 5/5)
- GK: inborn glycerol kinase deficiency (OMIM:307030)
- GLDC: glycine encephalopathy 1 (OMIM:605899)
- GLI2: Midline interhemispheric variant of holoprosencephaly (ORPHA:93926, frequent); Lobar holoprosencephaly (ORPHA:93924, occasional); Alobar holoprosencephaly (ORPHA:93925, frequent); 1 more
- GNAO1: Early infantile developmental and epileptic encephalopathy (ORPHA:1934, frequent)
- GRIN1: Early infantile developmental and epileptic encephalopathy (ORPHA:1934, frequent)
- GRM7: Early infantile developmental and epileptic encephalopathy (ORPHA:1934, frequent)
- GUF1: developmental and epileptic encephalopathy, 40 (OMIM:617065, 1/3)
- GYS2 (glycogen synthase 2): Glycogen storage disease due to hepatic glycogen synthase deficiency (ORPHA:2089, occasional)
- HADH: Hyperinsulinism due to short chain 3-hydroxylacyl-CoA dehydrogenase deficiency (ORPHA:71212, very frequent)
- HADHA: Mitochondrial trifunctional protein deficiency (ORPHA:746, frequent); mitochondrial trifunctional protein deficiency 1 (OMIM:609015, 9/15)
- HADHB: Mitochondrial trifunctional protein deficiency (ORPHA:746, frequent)
- HAMP: HJV or HAMP-related hemochromatosis (ORPHA:79230, frequent)
- HEATR3: Diamond-Blackfan anemia (ORPHA:124, frequent)
- HESX1: Hypothyroidism due to deficient transcription factors involved in pituitary development or function (ORPHA:226307, frequent)
- HFE: Symptomatic form of HFE-related hemochromatosis (ORPHA:465508, occasional)
- HIBCH: 3-hydroxyisobutyryl-CoA hydrolase deficiency (OMIM:250620, 1/1)
- HJV: hemochromatosis type 2A (OMIM:602390); HJV or HAMP-related hemochromatosis (ORPHA:79230, frequent)
- HLCS: holocarboxylase synthetase deficiency (OMIM:253270); Holocarboxylase synthetase deficiency (ORPHA:79242, occasional)
- HMGCL: 3-hydroxy-3-methylglutaric aciduria (ORPHA:20, frequent)
- HNF1A: Hyperinsulinism due to HNF1A deficiency (ORPHA:324575, occasional)
- HNF4A: Congenital hyperinsulinism due to HNF4A deficiency (ORPHA:263455, very frequent)
- IVD: Isovaleric acidemia (ORPHA:33, frequent); isovaleric acidemia (OMIM:243500)
- IYD: Familial thyroid dyshormonogenesis (ORPHA:95716, occasional)
- KCNA1: Early infantile developmental and epileptic encephalopathy (ORPHA:1934, frequent)
- KCNJ11: Autosomal dominant hyperinsulinism due to Kir6.2 deficiency (ORPHA:276580, occasional)
- KRT18: cirrhosis, familial (OMIM:215600)
- LDB3: cardiomyopathy, dilated, 2l (OMIM:621237, 1/1)
- LGI1: Early infantile developmental and epileptic encephalopathy (ORPHA:1934, frequent)
- LHX3: Hypothyroidism due to deficient transcription factors involved in pituitary development or function (ORPHA:226307, frequent)
- LHX4 (LIM homeobox 4): Hypothyroidism due to deficient transcription factors involved in pituitary development or function (ORPHA:226307, frequent)
- LMBRD1: methylmalonic aciduria and homocystinuria type cblF (OMIM:277380); Methylmalonic acidemia with homocystinuria type cblF (ORPHA:79284, frequent)
- LYRM7: mitochondrial complex III deficiency nuclear type 8 (OMIM:615838)
- MAGEL2: Schaaf-Yang syndrome (ORPHA:398069, occasional)
- MCCC1: 3-methylcrotonyl-CoA carboxylase 1 deficiency (OMIM:210200)
- MCCC2 (methylcrotonyl-CoA carboxylase subunit 2): 3-methylcrotonyl-CoA carboxylase 2 deficiency (OMIM:210210)
- MEN1: Insulinoma (ORPHA:97279, occasional); Multiple endocrine neoplasia type 1 (ORPHA:652, occasional)
- MLYCD (malonyl-CoA decarboxylase): Malonic aciduria (ORPHA:943, occasional)
- MMAA: methylmalonic aciduria, cblA type (OMIM:251100)
- MMAB: methylmalonic aciduria, cblB type (OMIM:251110)
- MMACHC: Methylmalonic acidemia with homocystinuria, type cblC (ORPHA:79282, occasional); methylmalonic aciduria and homocystinuria type cblC (OMIM:277400)
- MMADHC: methylmalonic aciduria and homocystinuria type cblD (OMIM:277410); Methylmalonic acidemia with homocystinuria, type cblD (ORPHA:79283, very frequent)
- MMUT: Vitamin B12-unresponsive methylmalonic acidemia type mut0 (ORPHA:289916, very frequent); Vitamin B12-unresponsive methylmalonic acidemia type mut- (ORPHA:79312, very frequent); methylmalonic aciduria due to methylmalonyl-CoA mutase deficiency (OMIM:251000, 76/266)
- MRPS16: combined oxidative phosphorylation defect type 2 (OMIM:610498, 1/1)
- MT-ATP6: Isolated ATP synthase deficiency (ORPHA:254913, occasional)
- MT-ATP8: Isolated ATP synthase deficiency (ORPHA:254913, occasional)
- MT-CYB: Histiocytoid cardiomyopathy (ORPHA:137675, very rare)
- MT-ND1: Isolated complex I deficiency (ORPHA:2609, very frequent)
- MT-ND2: Isolated complex I deficiency (ORPHA:2609, very frequent)
- MT-ND3: Isolated complex I deficiency (ORPHA:2609, very frequent)
- MT-TT: Lethal infantile mitochondrial myopathy (ORPHA:254857, occasional)
- MTHFR: Homocystinuria due to methylene tetrahydrofolate reductase deficiency (ORPHA:395, occasional)
- MTR: methylcobalamin deficiency type cblG (OMIM:250940, 1/1)
- MTRR (5-methyltetrahydrofolate-homocysteine methyltransferase reductase): methylcobalamin deficiency type cblE (OMIM:236270); Methylcobalamin deficiency type cblE (ORPHA:2169, occasional)
- NAA10: Ogden syndrome (ORPHA:276432, occasional)
- NAGS: Hyperammonemia due to N-acetylglutamate synthase deficiency (ORPHA:927, occasional); hyperammonemia due to N-acetylglutamate synthase deficiency (OMIM:237310, 3/3)
- NAXD: NAD(P)HX dehydratase deficiency (ORPHA:555402, occasional); NAD(P)HX dehydratase deficiency (OMIM:618321, 2/6)
- NBAS: infantile liver failure syndrome 2 (OMIM:616483)
- NDE1: Hydranencephaly (ORPHA:2177, frequent)
- NDUFA1: Isolated complex I deficiency (ORPHA:2609, very frequent)
- NDUFA11: Isolated complex I deficiency (ORPHA:2609, very frequent)
- NDUFA6 (NADH:ubiquinone oxidoreductase subunit A6): Isolated complex I deficiency (ORPHA:2609, very frequent)
- NDUFA9: Isolated complex I deficiency (ORPHA:2609, very frequent)
- NDUFAF1: Isolated complex I deficiency (ORPHA:2609, very frequent)
- NDUFAF2: Isolated complex I deficiency (ORPHA:2609, very frequent)
- NDUFAF3: Isolated complex I deficiency (ORPHA:2609, very frequent)
- NDUFAF4: Isolated complex I deficiency (ORPHA:2609, very frequent)
- NDUFAF5: Isolated complex I deficiency (ORPHA:2609, very frequent)
- NDUFAF8: Isolated complex I deficiency (ORPHA:2609, very frequent)
- NDUFB10: Isolated complex I deficiency (ORPHA:2609, very frequent)
- NDUFB11: Isolated complex I deficiency (ORPHA:2609, very frequent)
- NDUFB3: Isolated complex I deficiency (ORPHA:2609, very frequent)
- NDUFB9: Isolated complex I deficiency (ORPHA:2609, very frequent)
- NDUFS1: Isolated complex I deficiency (ORPHA:2609, very frequent); mitochondrial complex I deficiency, nuclear type 5 (OMIM:618226)
- NDUFS2: Isolated complex I deficiency (ORPHA:2609, very frequent); mitochondrial complex I deficiency, nuclear type 6 (OMIM:618228, 1/6)
- NDUFS3: Isolated complex I deficiency (ORPHA:2609, very frequent)
- NDUFS4: Isolated complex I deficiency (ORPHA:2609, very frequent); mitochondrial complex I deficiency, nuclear type 1 (OMIM:252010, 2/2)
- NDUFS6: Isolated complex I deficiency (ORPHA:2609, very frequent); mitochondrial complex I deficiency, nuclear type 9 (OMIM:618232)
- NDUFS7 (NADH:ubiquinone oxidoreductase core subunit S7): Isolated complex I deficiency (ORPHA:2609, very frequent); mitochondrial complex I deficiency, nuclear type 3 (OMIM:618224)
- NDUFS8 (NADH:ubiquinone oxidoreductase core subunit S8): Isolated complex I deficiency (ORPHA:2609, very frequent)
- NDUFV1: Isolated complex I deficiency (ORPHA:2609, very frequent); mitochondrial complex I deficiency, nuclear type 4 (OMIM:618225)
- NDUFV2: Isolated complex I deficiency (ORPHA:2609, very frequent)
- NEUROD2: Early infantile developmental and epileptic encephalopathy (ORPHA:1934, frequent)
- NFS1: combined oxidative phosphorylation deficiency 52 (OMIM:619386, 6/6)
- NFU1: multiple mitochondrial dysfunctions syndrome 1 (OMIM:605711, 4/4)
- NKX2-1: Athyreosis (ORPHA:95713, frequent)
- NKX2-5: Athyreosis (ORPHA:95713, frequent)
- NODAL: Midline interhemispheric variant of holoprosencephaly (ORPHA:93926, frequent); Lobar holoprosencephaly (ORPHA:93924, occasional); Alobar holoprosencephaly (ORPHA:93925, frequent); 1 more
- NUBPL: Isolated complex I deficiency (ORPHA:2609, very frequent)
- OTC: ornithine carbamoyltransferase deficiency (OMIM:311250, 26/69); Ornithine transcarbamylase deficiency (ORPHA:664, frequent)
- OXCT1: Succinyl-CoA:3-oxoacid CoA transferase deficiency (ORPHA:832, occasional)
- PAX2: Renal hypoplasia, bilateral (ORPHA:97362, occasional)
- PAX8 (paired box 8): hypothyroidism, congenital, nongoitrous, 2 (OMIM:218700); Athyreosis (ORPHA:95713, frequent)
- PBX1: Renal hypoplasia, bilateral (ORPHA:97362, occasional)
- PCCA: propionic acidemia (OMIM:606054)
- PCCB (propionyl-CoA carboxylase subunit beta): propionic acidemia (OMIM:606054)
- PCK1: Phosphoenolpyruvate carboxykinase deficiency (ORPHA:2880, occasional)
- PCK2: Phosphoenolpyruvate carboxykinase deficiency (ORPHA:2880, occasional)
- PDHA1: pyruvate dehydrogenase E1-alpha deficiency (OMIM:312170, 11/11)
- PEX2: peroxisome biogenesis disorder 5A (Zellweger) (OMIM:614866, 1/4)
- PIGA: Paroxysmal nocturnal hemoglobinuria (ORPHA:447, occasional)
- PIGP (phosphatidylinositol glycan anchor biosynthesis class P): Early infantile developmental and epileptic encephalopathy (ORPHA:1934, frequent)
- PIGQ: Early infantile developmental and epileptic encephalopathy (ORPHA:1934, frequent)
- PLCH1: Alobar holoprosencephaly (ORPHA:93925, frequent)
- PNKP: Early infantile developmental and epileptic encephalopathy (ORPHA:1934, frequent)
- POLG: Autosomal dominant progressive external ophthalmoplegia (ORPHA:254892, occasional)
- POLG2: Autosomal dominant progressive external ophthalmoplegia (ORPHA:254892, occasional)
- POU1F1: Hypothyroidism due to deficient transcription factors involved in pituitary development or function (ORPHA:226307, frequent)
- PRDX1: methylmalonic aciduria and homocystinuria type cblC (OMIM:277400)
- PROP1: Hypothyroidism due to deficient transcription factors involved in pituitary development or function (ORPHA:226307, frequent)
- PTCH1: Midline interhemispheric variant of holoprosencephaly (ORPHA:93926, frequent); Lobar holoprosencephaly (ORPHA:93924, occasional); Alobar holoprosencephaly (ORPHA:93925, frequent); 1 more
- RAB32: Parkinson disease 26, autosomal dominant, susceptibility to (OMIM:620923, 1/1)
- RARS2: pontocerebellar hypoplasia type 6 (OMIM:611523, 1/3)
- RHOBTB2: Early infantile developmental and epileptic encephalopathy (ORPHA:1934, frequent)
- RMND1: combined oxidative phosphorylation defect type 11 (OMIM:614922, 2/5)
- RPL11: Diamond-Blackfan anemia (ORPHA:124, frequent)
- RPL15: Diamond-Blackfan anemia (ORPHA:124, frequent)
- RPL18: Diamond-Blackfan anemia (ORPHA:124, frequent)
- RPL26: Diamond-Blackfan anemia (ORPHA:124, frequent)
- RPL27: Diamond-Blackfan anemia (ORPHA:124, frequent)
- RPL31: Diamond-Blackfan anemia (ORPHA:124, frequent)
- RPL35: Diamond-Blackfan anemia (ORPHA:124, frequent)
- RPL35A: Diamond-Blackfan anemia (ORPHA:124, frequent)
- RPL5 (ribosomal protein L5): Diamond-Blackfan anemia (ORPHA:124, frequent)
- RPL8: Diamond-Blackfan anemia (ORPHA:124, frequent)
- RPL9: Diamond-Blackfan anemia (ORPHA:124, frequent)
- RPS10: Diamond-Blackfan anemia (ORPHA:124, frequent)
- RPS15A: Diamond-Blackfan anemia (ORPHA:124, frequent)
- RPS17: Diamond-Blackfan anemia (ORPHA:124, frequent)
- RPS19: Diamond-Blackfan anemia (ORPHA:124, frequent)
- RPS20 (ribosomal protein S20): Diamond-Blackfan anemia (ORPHA:124, frequent)
- RPS24 (ribosomal protein S24): Diamond-Blackfan anemia (ORPHA:124, frequent)
- RPS26: Diamond-Blackfan anemia (ORPHA:124, frequent)
- RPS27: Diamond-Blackfan anemia (ORPHA:124, frequent)
- RPS28: Diamond-Blackfan anemia (ORPHA:124, frequent)
- RPS29: Diamond-Blackfan anemia (ORPHA:124, frequent)
- RPS7: Diamond-Blackfan anemia (ORPHA:124, frequent)
- RRM2B: Autosomal dominant progressive external ophthalmoplegia (ORPHA:254892, occasional)
- RYR1: Benign Samaritan congenital myopathy (ORPHA:324581, occasional); Exercise-induced malignant hyperthermia (ORPHA:466650, occasional)
- SCN1B: Early infantile developmental and epileptic encephalopathy (ORPHA:1934, frequent)
- SCN2A: Early infantile developmental and epileptic encephalopathy (ORPHA:1934, frequent)
- SCO2: cardioencephalomyopathy, fatal infantile, due to cytochrome c oxidase deficiency 1 (OMIM:604377, 1/3)
- SHH: Midline interhemispheric variant of holoprosencephaly (ORPHA:93926, frequent); Lobar holoprosencephaly (ORPHA:93924, occasional); Alobar holoprosencephaly (ORPHA:93925, frequent); 1 more
- SIK1 (salt inducible kinase 1): Early infantile developmental and epileptic encephalopathy (ORPHA:1934, frequent)
- SIM1: SIM1-related Prader-Willi-like syndrome (ORPHA:398079, occasional)
- SIX3: Midline interhemispheric variant of holoprosencephaly (ORPHA:93926, frequent); Lobar holoprosencephaly (ORPHA:93924, occasional); Alobar holoprosencephaly (ORPHA:93925, frequent); 1 more
- SLC19A2: Thiamine-responsive megaloblastic anemia syndrome (ORPHA:49827, very frequent)
- SLC19A3: biotin-responsive basal ganglia disease (OMIM:607483, 6/10)
- SLC1A2: developmental and epileptic encephalopathy, 41 (OMIM:617105)
- SLC22A5: systemic primary carnitine deficiency disease (OMIM:212140)
- SLC25A13: Citrullinemia type II (ORPHA:247585, frequent)
- SLC25A15: Hyperornithinemia-hyperammonemia-homocitrullinuria syndrome (ORPHA:415, frequent); ornithine translocase deficiency (OMIM:238970)
- SLC25A19 (solute carrier family 25 member 19): progressive demyelinating neuropathy with bilateral striatal necrosis (OMIM:613710)
- SLC25A20: Carnitine-acylcarnitine translocase deficiency (ORPHA:159, very frequent); carnitine-acylcarnitine translocase deficiency (OMIM:212138, 1/1)
- SLC25A22 (solute carrier family 25 member 22): Early infantile developmental and epileptic encephalopathy (ORPHA:1934, frequent)
- SLC25A4: Autosomal dominant progressive external ophthalmoplegia (ORPHA:254892, occasional)
- SLC26A4: Athyreosis (ORPHA:95713, frequent)
- SLC2A1: Classic glucose transporter type 1 deficiency syndrome (ORPHA:71277, frequent); encephalopathy due to GLUT1 deficiency (OMIM:606777)
- SLC31A1: neurodegeneration and seizures due to copper transport defect (OMIM:620306, 2/2)
- SLC32A1: Early infantile developmental and epileptic encephalopathy (ORPHA:1934, frequent)
- SLC39A4: acrodermatitis enteropathica (OMIM:201100)
- SLC4A1: renal tubular acidosis, distal, 4, with hemolytic anemia (OMIM:611590)
- SLC52A1: ariboflavinosis (OMIM:615026, 1/1)
- SLC5A5: thyroid dyshormonogenesis 1 (OMIM:274400); Familial thyroid dyshormonogenesis (ORPHA:95716, occasional)
- SLC7A7: Lysinuric protein intolerance (ORPHA:470, occasional)
- SMC1A: Semilobar holoprosencephaly (ORPHA:220386, frequent)
- STAG2: Alobar holoprosencephaly (ORPHA:93925, frequent); Semilobar holoprosencephaly (ORPHA:220386, frequent)
- STIL: Midline interhemispheric variant of holoprosencephaly (ORPHA:93926, frequent); Lobar holoprosencephaly (ORPHA:93924, occasional); Alobar holoprosencephaly (ORPHA:93925, frequent); 1 more
- SUGCT: Glutaric acidemia type 3 (ORPHA:35706, occasional)
- TAMM41: combined oxidative phosphorylation deficiency 56 (OMIM:620139, 3/3)
- TBK1: encephalopathy, acute, infection-induced (herpes-specific), susceptibility to, 8 (OMIM:617900)
- TCN2: transcobalamin II deficiency (OMIM:275350)
- TFAM: mitochondrial DNA depletion syndrome 15 (hepatocerebral type) (OMIM:617156, 1/2)
- TG: Familial thyroid dyshormonogenesis (ORPHA:95716, occasional)
- TGIF1: Midline interhemispheric variant of holoprosencephaly (ORPHA:93926, frequent); Lobar holoprosencephaly (ORPHA:93924, occasional); Alobar holoprosencephaly (ORPHA:93925, frequent); 1 more
- TH: Autosomal recessive dopa-responsive dystonia (ORPHA:101150, frequent)
- TIMMDC1: Isolated complex I deficiency (ORPHA:2609, very frequent)
- TLR3: immunodeficiency 83, susceptibility to viral infections (OMIM:613002)
- TMEM126B: Isolated complex I deficiency (ORPHA:2609, very frequent)
- TPO: Familial thyroid dyshormonogenesis (ORPHA:95716, occasional)
- TRHR: Resistance to thyrotropin-releasing hormone syndrome (ORPHA:99832, frequent); hypothyroidism, congenital, nongoitrous, 7 (OMIM:618573)
- TRIM8: Early infantile developmental and epileptic encephalopathy (ORPHA:1934, frequent)
- TSHB: Isolated thyroid-stimulating hormone deficiency (ORPHA:90674, occasional)
- TSHR: Hypothyroidism due to TSH receptor mutations (ORPHA:90673, occasional); Athyreosis (ORPHA:95713, frequent)
- TSPOAP1 (TSPO associated protein 1): Autosomal recessive dopa-responsive dystonia (ORPHA:101150, frequent)
- TSR2: Diamond-Blackfan anemia (ORPHA:124, frequent)
- TWNK: Autosomal dominant progressive external ophthalmoplegia (ORPHA:254892, occasional)
- UCP2: Hyperinsulinism due to UCP2 deficiency (ORPHA:276556, occasional)
- USP18: pseudo-TORCH syndrome 2 (OMIM:617397)
- WSB2: Luo-Agrawal neurodevelopmental syndrome (OMIM:621552, 1/1)
- YARS2 (tyrosyl-tRNA synthetase 2): myopathy, lactic acidosis, and sideroblastic anemia 2 (OMIM:613561, 2/3)
- YY1: Insulinoma (ORPHA:97279, occasional)
- ZIC2: Midline interhemispheric variant of holoprosencephaly (ORPHA:93926, frequent); Lobar holoprosencephaly (ORPHA:93924, occasional); Alobar holoprosencephaly (ORPHA:93925, frequent); 1 more

Phenotype: Lethargy
A state of fatigue, either physical or mental slowness and sluggishness, with difficulties in initiating or performing simple tasks. Distinguished from apathy which implies indifference and a lack of desire or interest in the task. A person with lethargy may have the desire, but not the energy to engage in personal or socially relevant tasks.
Identifier: HP:0001254
Synonyms: Dullness; Inaction; Inactivity; Languor; Slowness; Torpor
Parent terms: is a Abnormal diminished volition
Child terms with annotated genes: Paroxysmal lethargy (1)
